L-selenocysteine biosynthetic process
Canis lupus familiaris, Gene Ontology annotations

The chemical reactions and pathways resulting in the formation of L-selenocysteine, an essential component of glutathione peroxidase and some other proteins.

Identifier: GO:0016260
Synonyms: selenocysteine anabolism; selenocysteine biosynthesis; selenocysteine formation; selenocysteine synthesis
Parent terms: is a amino acid biosynthetic process; is a modified amino acid biosynthetic process; is a proteinogenic amino acid biosynthetic process
Aspect: biological process
Evidence codes: IBA biological aspect of ancestor; IEA electronic annotation

Genes annotated directly (3):
- SEPHS1 (selenophosphate synthetase 1): involved in, IEA
- SEPHS2 (selenophosphate synthetase 2): involved in, IBA; IEA
- A0A8I3ML56: involved in, IBA; IEA
